GO term: co-transcriptional mRNA 3'-end processing, cleavage and polyadenylation pathway
Species: Macaca mulatta
Database: Gene Ontology annotations
Description: Any process involved in transcription termination-coupled 3' processing of RNA polymerase II mRNA transcripts by the 3' end cleavage and addition of a poly(A) tail.
Identifier: GO:0180010
Synonyms: cotranscriptional 3' processing of RNA polymerase II mRNA transcripts
Parent terms: is a mRNA 3'-end processing; is a co-transcriptional RNA 3'-end processing, cleavage and polyadenylation pathway
Aspect: biological process
Evidence codes: IBA biological aspect of ancestor; IEA electronic annotation

Genes annotated directly (4):
- A0A5F7ZIA4: involved in, IBA
- CSTF3 (cleavage stimulation factor subunit 3): involved in, IBA; IEA
- LOC693756 (RNA polymerase II subunit A C-terminal domain phosphatase SSU72 like protein 2): involved in, IBA
- SSU72 (SSU72 homolog, RNA polymerase II CTD phosphatase): involved in, IBA; IEA

Genes annotated directly: involved in, IEA (7):
- TUT1 (terminal uridylyl transferase 1, U6 snRNA-specific)
- CPSF3 (cleavage and polyadenylation specific factor 3)
- PAPOLA (poly(A) polymerase alpha)
- PAPOLG (poly(A) polymerase gamma)
- NUDT21 (nudix hydrolase 21)
- CPSF7 (cleavage and polyadenylation specific factor 7)
- CPSF6 (cleavage and polyadenylation specific factor 6)
